# ZG16

Organism: Homo sapiens
Source: miEAA, miRTarBase mature

microRNAs (14):
- hsa-miR-130b-5p
- hsa-miR-2681-3p
- hsa-miR-4659a-3p
- hsa-miR-4659b-3p
- hsa-miR-4753-3p
- hsa-miR-4768-5p
- hsa-miR-6780a-3p
- hsa-miR-6809-3p
- hsa-miR-6833-3p
- hsa-miR-6875-3p
- hsa-miR-6881-3p
- hsa-miR-7111-3p
- hsa-miR-877-3p
- hsa-miR-96-3p
